GOMF_TRANSKETOLASE_OR_TRANSALDOLASE_ACTIVITY
Homo sapiens, MSigDB 2026.2.Hs, GO molecular function

transketolase or transaldolase activity

Exact source: GO:0016744

Members (5):
- TKT (transketolase)
- TKTL2 (transketolase like 2)
- TALDO1 (transaldolase 1)
- TKTL1 (transketolase like 1)
- HACL2 (2-hydroxyacyl-CoA lyase 2)
